Organism: Pseudomonas aeruginosa PAO1
Source: Gene Ontology annotations
Aspect: biological process
Evidence codes: IBA biological aspect of ancestor; IEA electronic annotation

Genes annotated directly (4):
- clpX (ATP-dependent protease ATP-binding subunit ClpX): involved in, IBA
- ftsZ: involved in, IBA; IEA
- PA2353 (hypothetical protein): involved in, IBA
- PA4539 (hypothetical protein): involved in, IBA

Genes annotated directly: involved in, IEA (14):
ftsI, PA0974, oprL, ftsE, minE, pilM, ftsL, sss, tolR, tolQ, tolB, murD, murE, pbpC

Genes annotated directly: involved in, IEA; IBA (5):
ftsA ftsW ftsX PA4438 rodA

Further genes annotated to more specific terms (14):
- amiA (N-acetylmuramoyl-L-alanine amidase)
- amiB (N-acetylmuramoyl-L-alanine amidase)
- ftsQ
- minC (septum formation inhibitor)
- minD
- mreB (rod shape-determining protein MreB)
- PA3110 (hypothetical protein)
- PA3634
- PA4011 (hypothetical protein)
- PA4029 (hypothetical protein)
- PA5133 (hypothetical protein)
- PA5227 (hypothetical protein)
- PA5492 (ribosome biogenesis GTP-binding protein YsxC)
- zipA

GO term: cell division
The process resulting in division and partitioning of components of a cell to form more cells; may or may not be accompanied by the physical separation of a cell into distinct, individually membrane-bounded daughter cells.
Identifier: GO:0051301
Parent terms: is a cellular process
Child terms with annotated genes: cytokinesis (21); septum digestion after cytokinesis (1)
